B3GALT6
Homo sapiens, Harmonizome dataset Pathway Commons Protein-Protein Interactions

UDP-Gal:betaGal beta 1,3-galactosyltransferase polypeptide 6. The enzyme encoded by this intronless gene is a beta-1,3-galactosyltransferase found in the medial Golgi apparatus, where it catalyzes the transfer of galactose from UDP-galactose to substrates containing a terminal beta-linked galactose moiety. The encoded enzyme has a particular affinity for galactose-beta-1,4-xylose found in the linker region of glycosamines. This enzyme is required for glycosaminoglycan synthesis. [provided by RefSeq, Jun 2013] (NCBI Entrez Gene Database, 126792)

Link: http://www.ncbi.nlm.nih.gov/gene/126792
Set type: interacting protein
Association: protein-protein associations from low-throughput or high-throughput protein-protein interaction data
Measurement: association by data aggregation

Genes (22):
CSPG5 GPC1 UBC XRN1 SDC4 AGRN SDC3 GPC5 BCAN NCAN GPC6 SDC1 GPC3 VCAN NRF1 CSPG4 GPC2 HSPG2 GPC4 DCN SDC2 BGN
